# protein localization to plasma membrane (GO:0072659)

Organism: Caenorhabditis elegans
Source: WormEnrichr library GO Biological Process AutoRIF Predicted zscore
Set type: genes predicted for the term from their co-expression with genes already linked to it

Genes (200):
B0198.3, syg-1, syd-2, C11E4.6, sol-1, aex-3, vab-3, rhgf-1, miz-1, lin-14, jmjd-3.1, daf-5, unc-73, nlg-1, cdk-14, exc-7, egl-30, Y43F8C.3, F14B8.5, egl-2, shn-1, unc-2, nrx-1, nep-21, nhr-1,
gar-3, fmil-1, lgc-39, madd-2, hlb-1, unc-36, acy-1, daf-19, dgk-1, ddr-1, tax-6, sma-9, unc-70, hda-4, dyc-1, ttbk-7, syg-2, ddr-2, hlh-30, C02B10.3, F43B10.1, unc-43, spv-1, ptp-1, jnk-1,
rig-1, sem-4, inx-1, unc-1, klc-2, unc-103, gpa-7, lad-2, egl-8, tag-278, nhr-3, pef-1, DH11.5, C35E7.4, cfi-1, Y39G10AR.11, fln-2, unc-44, unc-53, agr-1, mig-39, apa-2, Y64G10A.7, F25F8.1, cdh-9,
ccb-1, alg-1, bug-1, ttx-1, lin-17, ptr-5, nlr-1, unc-10, slo-1, unc-9, bam-2, Y54G2A.26, mpz-1, atgp-1, F54C8.6, cdh-1, ephx-1, rpy-1, gfrl-1, Y73F8A.5, cdka-1, unc-41, sipa-1, W06H8.6, F33G12.6,
dys-1, gbb-1, dsh-1, F11D5.1, zfh-2, plc-1, jph-1, jip-1, ctbp-1, rrc-1, W03G11.4, feh-1, plx-2, ZK265.7, ttyh-1, acy-3, kin-29, max-1, unc-16, gpb-1, pac-1, F10E7.9, T13H5.1, H10E21.5, unc-83,
ldb-1, jac-1, asd-2, T28D6.4, scd-1, syd-1, F28E10.1, C29H12.6, sup-12, unc-6, dip-2, rgs-6, frm-3, sad-1, ZK287.1, snf-11, tpa-1, F57A8.1, mfsd-6, dep-1, kin-2, F42C5.9, spc-1, Y67D8C.9, rpm-1,
T14B1.1, unc-7, unc-14, rbf-1, che-3, clip-1, let-526, hif-1, che-12, rig-3, uig-1, zfp-1, unc-13, set-19, zag-1, cpna-5, cest-19, F10G8.8, K09F5.6, unc-79, F32B5.7, mig-10, apl-1, stn-1, unc-82,
ptp-3, lrch-1, abts-3, F54E4.3, unc-80, efn-2, Y97E10AR.1, K05F1.6, gogo-1, pitp-1, lin-59, lev-10, magi-1, egl-19, gid-2, dyn-1, ncam-1, sup-37, deb-1, mapk-15, qui-1, ptl-1, unc-18, F26F12.3, zoo-1
